GO term: cation channel complex
Species: Danio rerio
Database: Gene Ontology annotations
Description: An ion channel complex through which cations pass.
Identifier: GO:0034703
Parent terms: is a monoatomic ion channel complex
Child terms with annotated genes: intracellular cyclic nucleotide activated cation channel complex (5); calcium channel complex (35); potassium channel complex (60); sodium channel complex (15); proton-transporting ATP synthase complex (7)
Aspect: cellular component
Evidence codes: IBA biological aspect of ancestor; ISS sequence or structural similarity

Genes annotated directly (1):
- pkd2 (polycystic kidney disease 2): part of, ISS

Genes annotated directly: part of, IBA (5):
- trpc2a (transient receptor potential cation channel subfamily C member 2a)
- trpc3 (transient receptor potential cation channel, subfamily C, member 3)
- trpc5a (transient receptor potential cation channel, subfamily C, member 5a)
- trpc6b (transient receptor potential cation channel, subfamily C, member 6b)
- trpc4b (transient receptor potential cation channel, subfamily C, member 4b)

Further genes annotated to more specific terms (114):
- kcna2a
- grik1b (glutamate ionotropic receptor kainate type subunit 1b)
- kcng4a (potassium voltage-gated channel modifier subfamily G member 4a)
- kcnh5b (potassium voltage-gated channel subfamily H member 5b)
- cacna1hb (calcium voltage-gated channel subunit alpha1 Hb)
- cacna1g (calcium voltage-gated channel subunit alpha1 G)
- kcnb1 (potassium voltage-gated channel subfamily B member 1)
- kcne4 (potassium voltage-gated channel subfamily E regulatory subunit 4)
- cnga1a (cyclic nucleotide gated channel subunit alpha 1a)
- atp5mf (ATP synthase membrane subunit f)
- kcnmb3 (potassium calcium-activated channel subfamily M regulatory beta subunit 3)
- kcnh1b (potassium voltage-gated channel subfamily H member 1b)
- scn4aa (sodium channel, voltage-gated, type IV, alpha, a)
- stac3 (SH3 and cysteine rich domain 3)
- abcb8 (ATP binding cassette subfamily B member 8)
- kcnq2b (potassium voltage-gated channel subfamily Q member 2b)
- cacna1c (calcium voltage-gated channel subunit alpha1 C)
- kcna2b (potassium voltage-gated channel subfamily A member 2b)
- kcna3a (potassium voltage-gated channel subfamily A member 3a)
- scn12aa (sodium channel, voltage gated, type XII, alpha a)
- cacnb2a (calcium voltage-gated channel auxiliary subunit beta 2a)
- cacna1ba (calcium voltage-gated channel subunit alpha1 Ba)
- kcnc1b (potassium voltage-gated channel subfamily C member 1b)
- hcn3 (hyperpolarization activated cyclic nucleotide gated potassium channel 3)
- kcna10a (potassium voltage-gated channel subfamily A member 10a)
- kcng2 (potassium voltage-gated channel modifier subfamily G member 2)
- grik3 (glutamate ionotropic receptor kainate type subunit 3)
- cacna2d3a (calcium voltage-gated channel auxiliary subunit alpha2delta 3a)
- hcn4l (hyperpolarization activated cyclic nucleotide-gated potassium channel 4l)
- kcng3 (potassium voltage-gated channel modifier subfamily G member 3)
- hcn2b (hyperpolarization activated cyclic nucleotide gated potassium and sodium channel 2b)
- cnga4 (cyclic nucleotide gated channel subunit alpha 4)
- kcnip3a (potassium voltage-gated channel interacting protein 3a)
- cacng4b (calcium voltage-gated channel auxiliary subunit gamma 4b)
- atp5mk (ATP synthase membrane subunit k)
- kcnd3 (potassium voltage-gated channel subfamily D member 3)
- cacna1bb (calcium voltage-gated channel subunit alpha1 Bb)
- kcna4 (potassium voltage-gated channel subfamily A member 4)
- dpp6a (dipeptidyl peptidase like 6a)
- smdt1a (single-pass membrane protein with aspartate-rich tail 1a)
- si:rp71-39b20.4 (si:rp71-39b20.4)
- ryr1b (ryanodine receptor 1b (skeletal))
- grik4 (glutamate ionotropic receptor kainate type subunit 4)
- cngb3.2 (cyclic nucleotide gated channel subunit beta 3, tandem duplicate 2)
- micu1 (mitochondrial calcium uptake 1)
- kcnb2a (potassium voltage-gated channel subfamily B member 2a)
- si:ch211-264f5.8 (si:ch211-264f5.8)
- micu2 (mitochondrial calcium uptake 2)
- kcnq1.2 (potassium voltage-gated channel, KQT-like subfamily, member 1.2)
- cachd1 (cache domain containing 1)
- kcna5
- cacna1da (calcium voltage-gated channel subunit alpha1 Da)
- kcnd1 (potassium voltage-gated channel subfamily D member 1)
- cacna1aa (calcium voltage-gated channel subunit alpha1 Aa)
- kcna1b (potassium voltage-gated channel subfamily A member 1b)
- si:dkey-43k4.5 (si:dkey-43k4.5)
- cacna1ab (calcium voltage-gated channel subunit alpha1 Ab)
- scn4ab (sodium channel, voltage-gated, type IV, alpha, b)
- kcnip2 (potassium voltage-gated channel interacting protein 2)
- smdt1b (single-pass membrane protein with aspartate-rich tail 1b)
- kcna10b
- scn1lab (sodium channel, voltage-gated, type I like, alpha b)
- cacna1db (calcium voltage-gated channel subunit alpha1 Db)
- kcnip4b (potassium voltage-gated channel interacting protein 4b)
- kcna3b
- grik5 (glutamate ionotropic receptor kainate type subunit 5)
- cacnb2b (calcium voltage-gated channel auxiliary subunit beta 2b)
- dpp6b (dipeptidyl peptidase like 6b)
- s100p (S100 calcium binding protein P)
- si:ch211-140m22.7 (si:ch211-140m22.7)
- kcnq1.1 (potassium voltage-gated channel subfamily Q member 1, tandem duplicate 1)
- cacna1fa (calcium voltage-gated channel subunit alpha1 Fa)
- kcnv2b (potassium voltage-gated channel modifier subfamily V member 2b)
- kcng4b (potassium voltage-gated channel modifier subfamily G member 4b)
- grik1a (glutamate ionotropic receptor kainate type subunit 1a)
- cacna2d2b (calcium voltage-gated channel auxiliary subunit alpha2delta 2b)
- cacna1fb (calcium voltage-gated channel subunit alpha1 Fb)
- scn3b (sodium channel, voltage-gated, type III, beta)
- cacnb3a (calcium voltage-gated channel auxiliary subunit beta 3a)
- cnga3a (cyclic nucleotide gated channel subunit alpha 3a)
- cacng6b (calcium voltage-gated channel auxiliary subunit gamma 6b)
- atp5f1e (ATP synthase F1 subunit epsilon)
- cacna1ha (calcium voltage-gated channel subunit alpha1 Ha)
- cacna1ea (calcium voltage-gated channel subunit alpha1 Ea)
- mcu (mitochondrial calcium uniporter)
- scn8aa (sodium channel, voltage gated, type VIII, alpha subunit a)
- grik2 (glutamate ionotropic receptor kainate type subunit 2)
- kcnv2a (potassium voltage-gated channel modifier subfamily V member 2a)
- cnga3b
- scn8ab (sodium channel, voltage gated, type VIII, alpha subunit b)
- kcnc3a (potassium voltage-gated channel subfamily C member 3a)
- kcnq2a (potassium voltage-gated channel subfamily Q member 2a)
- kcnf1b (potassium voltage-gated channel modifier subfamily F member 1b)
- kcnc3b (potassium voltage-gated channel subfamily C member 3b)
- kcnd2 (potassium voltage-gated channel subfamily D member 2)
- si:dkey-22n8.3 (si:dkey-22n8.3)
- kcna7 (potassium voltage-gated channel subfamily A member 7)
- cacna1ia (calcium voltage-gated channel subunit alpha1 Ia)
- kcnip1b (potassium voltage-gated channel interacting protein 1b)
- kcna1a (potassium voltage-gated channel subfamily A member 1a)
- cacna1sa (calcium voltage-gated channel subunit alpha1 Sa)
- hcn4 (hyperpolarization activated cyclic nucleotide gated potassium channel 4)
- cacna1ib (calcium voltage-gated channel subunit alpha1 Ib)
- si:ch73-334d15.4 (si:ch73-334d15.4)
- cacnb1 (calcium voltage-gated channel auxiliary subunit beta 1)
- kcnv1 (potassium voltage-gated channel modifier subfamily V member 1)
- kcnab2b (potassium voltage-gated channel subfamily A regulatory beta subunit 2b)
- si:dkey-21c1.4 (si:dkey-21c1.4)
- cacna1eb (calcium voltage-gated channel subunit alpha1 Eb)
- atp5f1c (ATP synthase F1 subunit gamma)
- cacnb3b (calcium voltage-gated channel auxiliary subunit beta 3b)
- kcnq3 (potassium voltage-gated channel subfamily Q member 3)
- cacng1b (calcium voltage-gated channel auxiliary subunit gamma 1b)
- kcnb2b (potassium voltage-gated channel subfamily B member 2b)
